Organism: Homo sapiens
Source: Harmonizome dataset GAD Gene-Disease Associations
Set type: disease
Association: gene-disease associations curated from genetic association studies
Measurement: genetic association by data aggregation from genome-wide association and other genetic association studies

Genes (18):
- SLC22A3 (solute carrier family 22 member 3)
- GABRA1 (gamma-aminobutyric acid type A receptor subunit alpha1)
- BDNF (brain derived neurotrophic factor)
- DTNBP1 (dystrobrevin binding protein 1)
- AKT1 (AKT serine/threonine kinase 1)
- SOD2 (superoxide dismutase 2)
- PICK1 (protein interacting with PRKCA 1)
- SNCA (synuclein alpha)
- PDYN (prodynorphin)
- GSTM1 (glutathione S-transferase mu 1)
- GSTP1 (glutathione S-transferase pi 1)
- GABRG2 (gamma-aminobutyric acid type A receptor subunit gamma2)
- COMT (catechol-O-methyltransferase)
- OPRM1 (opioid receptor mu 1)
- DRD4 (dopamine receptor D4)
- MGAT1 (alpha-1,3-mannosyl-glycoprotein 2-beta-N-acetylglucosaminyltransferase)
- ARRB2 (arrestin beta 2)
- CYP2D6 (cytochrome P450 family 2 subfamily D member 6 (gene/pseudogene))

Set: methamphetamine use
disease cluster belonging to disease group chemdependency (Genetic Association Database)
